# ZNF135 (zinc finger protein 135)

Organism: Homo sapiens
Source: ChEA3 tissue library, heart
Content: genes co-expressed with the factor in samples of this tissue

Co-expressed genes (300):
ZNF45, MSANTD2, SUPT20H, ELP3, COP1, PAXIP1, TTC12, DCLRE1C, PACRGL, PPWD1, ZNF846, CEP89, ZNF418, ZNF346, CNTRL, MORN1, GON4L, GDAP1, PARP11, DEPDC5, GABPB1, MED12, ZNF530, P2RX4, ZNF250,
SPEF2, CHD8, NEMP2, U2SURP, ZFYVE26, CEP290, TARBP1, R3HDM1, ZNF426, ZFP1, ZNF235, ZFP82, MCM9, PARP6, ZNF700, KRABD4, PMS2, TIMM10B, NUP160, THRAP3, DZANK1, WDR27, CHD6, EXOC2, ZNF234,
DROSHA, COG2, PIK3C3, KMT5B, CNOT6, NVL, GTF3C3, GPRASP3, TAF2, PARN, TCF12, PHF12, S100PBP, WDR19, ZBTB14, B3GALNT2, TUBGCP5, ZNF33B, IFT27, RUFY2, ZMYM4, INTS8, FUBP1, NUP88, SMG8,
TBC1D5, ZNF236, NCAPD3, ANGEL2, SLC4A1AP, ZFP14, POLR1B, ZNF285, SYNRG, ZNF318, LEMD3, ZNF221, MBIP, HPS4, PPP1R21, NFYA, SPICE1, DMTF1, TP53BP1, APPL2, HDAC8, HAUS8, SETD4, MAPKAPK5, ZNF780A,
IFT74, ZNF140, RBM26, ZNF510, IPO9, ZNF2, TTC21A, PHLPP2, SLC24A1, ZNF557, MED23, RAD54L2, ZRANB3, HEMK2, TUT4, PRPF4, RABEP1, CCNC, KATNAL2, ZNF445, NCBP1, NBR2, ZFP69, MED17, DHX57,
TBP, ZNF7, RELCH, ZSWIM5, SETD2, SECISBP2, ZNF782, ARHGEF11, CBLL1, CENPI, CDK13, EFHC1, ZNF182, INTS14, CEP95, STX18, ZKSCAN5, IFT172, NSMCE2, LARS1, RMP64, HHAT, MLH1, PRDM15, USP48,
CEP43, CDC27, USP30, ZNF326, INTS9, NUDT6, CMSS1, THSD7B, HLTF, PAN3, TOP6BL, EMSY, RTTN, DCAF1, CTCF, PTPRK, SLC35D1, PUM1, PTPRA, NFRKB, GEMIN5, RAD51C, ZNF229, SMC6, RBBP5,
OFD1, YEATS2, ZSCAN29, RNF111, UPF2, IFT54, NHEJ1, CHD4, LRRC34, TTC28, MIOS, MAP3K4, ZNF621, DHX40, PKP4, DNAAF11, CCDC88A, PHF21A, BLTP2, COBLL1, TRAPPC2, CPAP, MAGI1, OXNAD1, SUCO,
LRRC27, CFTR, CDKN2AIP, GLMN, NDE1, SLC15A1, PRIMPOL, ZNF354C, RSL1D1, CNOT10, POLD3, ZNF226, ZNF879, CBFA2T2, SPTAN1, METTL9, DIDO1, DMC1, ANKRD17, POLE2, QSER1, LATS1, DBF4B, THOC1, ZNF224,
ZNF233, SNIP1, SPIN2B, AREL1, MPHOSPH9, ZNF202, TPP2, ZNF714, ZNF18, ATF7IP, SAAL1, CDK8, NCOA6, NOL9, NOL8, ERC1, TTC17, STAG1, PAPOLG, ZNF225, UBR5, ZNF746, TSLIG2, NCOA5, CKAP5,
ARID2, DGCR8, NIPBL, CHM, MAP4K3, TPR, ZNF461, ZNF101, BAZ1B, ZNF696, THOC5, PPP4R1L, ZNF670, TTC21B, HACE1, SLC35G1, LUC7L, TIAL1, TCEANC, MED1, PDS5B, ZNF431, ZNF343, ZNF606, ITSN1,
HEATR5B, ALS2, SEC24B, FRRS1, CAPRIN1, CSPP1, TBC1D31, ANKRD26, FARP2, TRAPPC13, CTR9, MYNN, RSPRY1, NSD3, TNKS, RBM41, SP1, TTC13, RNASEH2B, DNAJC24, WDR75, SLC10A7, CTNND1, TRERF1, NCBP3
